Organism: Mus musculus
Source: miEAA, GO Annotations indirect mature

microRNAs (3):
mmu-let-7b-5p mmu-miR-362-5p mmu-miR-297a-5p

microRNA set: 7-methylguanosine cap hypermethylation (GO:0036261)
